# negative regulation of renin secretion into blood stream (GO:1900134)

Organism: Homo sapiens
Source: miEAA, GO Annotations indirect mature

microRNAs (36):
- hsa-let-7a-5p
- hsa-miR-106a-5p
- hsa-miR-106b-5p
- hsa-miR-1193
- hsa-miR-150-5p
- hsa-miR-17-5p
- hsa-miR-186-3p
- hsa-miR-1976
- hsa-miR-20a-5p
- hsa-miR-20b-5p
- hsa-miR-3153
- hsa-miR-33b-3p
- hsa-miR-3609
- hsa-miR-3659
- hsa-miR-378a-5p
- hsa-miR-4466
- hsa-miR-4706
- hsa-miR-4749-5p
- hsa-miR-4796-3p
- hsa-miR-515-3p
- hsa-miR-519d-3p
- hsa-miR-519e-3p
- hsa-miR-526b-3p
- hsa-miR-548ah-5p
- hsa-miR-640
- hsa-miR-6733-5p
- hsa-miR-6739-5p
- hsa-miR-675-5p
- hsa-miR-6778-3p
- hsa-miR-6790-3p
- hsa-miR-6821-3p
- hsa-miR-6843-3p
- hsa-miR-6848-3p
- hsa-miR-744-5p
- hsa-miR-877-3p
- hsa-miR-93-5p
